Gene set: mmu-miR-3103-3p
Species: Mus musculus
Database: Enrichr library miRTarBase 2017
Set type: experimentally supported targets of a microRNA
Resource: http://mirtarbase.mbc.nctu.edu.tw/

Genes (20):
Trappc13 Pacs2 Il21 S1pr3 Gabrb2 Mars2 Ajuba Bbx Calcrl Tmem33 Creld1 Rgs9bp Pm20d2 Xpnpep3 Mnat1 Acbd5 Gpr146 Sap18 Pcsk2 Zfp689
